Organism: Homo sapiens
Source: Probes & Drugs

Targets (13):
- BTK (Bruton tyrosine kinase): biochemical pActivity 7.75
- DDR1 (discoidin domain receptor tyrosine kinase 1): cellular pActivity 6.79
- DDR2 (discoidin domain receptor tyrosine kinase 2): biochemical pActivity 7.53; cellular pActivity 6.77
- EPHA3 (EPH receptor A3): biochemical pActivity 8.29
- FGR (FGR proto-oncogene, Src family tyrosine kinase): biochemical pActivity 8.43
- FLT3 (fms related receptor tyrosine kinase 3): biochemical pActivity 7.58
- HCK (HCK proto-oncogene, Src family tyrosine kinase): biochemical pActivity 7.82
- KDR (kinase insert domain receptor): biochemical pActivity 8.34
- LCK (LCK proto-oncogene, Src family tyrosine kinase): biochemical pActivity 7.67
- LYN (LYN proto-oncogene, Src family tyrosine kinase): biochemical pActivity 8.5
- SRC (SRC proto-oncogene, non-receptor tyrosine kinase): biochemical pActivity 8.89
- SYK (spleen associated tyrosine kinase): biochemical pActivity 7.6
- YES1 (YES proto-oncogene 1, Src family tyrosine kinase): biochemical pActivity 8.68

Compound: SB19065
